Gene set: dCMP
Organism: Homo sapiens
Source: Harmonizome dataset HMDB Metabolites of Enzymes
Set type: metabolite
Association: protein-metabolite associations by manual literature curation
Measurement: association by literature curation
A pyrimidine 2'-deoxyribonucleoside 5'-monophosphate having cytosine as the nucleobase. (Chemical Entities of Biological Interest Ontology, CHEBI_15918)
Link: http://www.hmdb.ca/metabolites/HMDB01202

Genes (12):
- DCK (deoxycytidine kinase)
- NT5C3A (5'-nucleotidase, cytosolic IIIA)
- NT5C1B (5'-nucleotidase, cytosolic IB)
- NT5C1A (5'-nucleotidase, cytosolic IA)
- DCTD (dCMP deaminase)
- NT5M (5',3'-nucleotidase, mitochondrial)
- CMPK2 (cytidine/uridine monophosphate kinase 2)
- NT5E (5'-nucleotidase ecto)
- DCTPP1 (dCTP pyrophosphatase 1)
- NT5C (5', 3'-nucleotidase, cytosolic)
- NT5C2 (5'-nucleotidase, cytosolic II)
- CMPK1 (cytidine/uridine monophosphate kinase 1)
